axillary bud
Homo sapiens, Harmonizome dataset TISSUES Text-mining Tissue Protein Expression Evidence Scores

The axillary bud is a bud that develops in the axil of a plant. (BRENDA Tissue and Enzyme Source Ontology, BTO_0001689)

Set type: tissue
Association: protein-tissue associations from automated text-mining of biomedical literature
Measurement: association by text-mining

Genes (67):
RPL27 PSD4 IDI2 AXIN2 PSD3 KIN PAX7 RPL34 TPD52L1 IDI1 RPS16 GUSB DCXR IREB2 LAX1 NR1D1 BARD1 ACO1 MUC5B H2AC14 H2AC7 H2AC12 H2AJ MACROH2A2 H2AC17
H2AZ2 H2AB1 H2AB2 H2AC11 H2AC8 H2AC4 DAND5 KLK15 MACROH2A1 ARF6 HMX1 MNX1 CISH ZKSCAN7 ACO2 NFIC NFIX CHRFAM7A PCNA FGD1 AIF1 H4C8 H4C9 H4C12 H4C15
H4C3 H4C1 H4C2 H4C11 H4C4 H4C5 H4C6 H4C14 H4C13 H4C16 MX1 H2AC20 H2AC19 H2AC18 CTSC F9 NOTCH1
